meiotic spindle organization
Macaca mulatta, Gene Ontology annotations

A process that is carried out at the cellular level which results in the assembly, arrangement of constituent parts, or disassembly of the microtubule spindle during a meiotic cell cycle.

Identifier: GO:0000212
Synonyms: meiotic spindle organisation; spindle organization during meiosis
Parent terms: is a spindle organization; is a meiotic cell cycle process
Child terms with annotated genes: meiotic spindle assembly (6)
Aspect: biological process
Evidence codes: IBA biological aspect of ancestor; IEA electronic annotation; ISS sequence or structural similarity

Genes annotated directly (4):
- MOS (MOS proto-oncogene, serine/threonine kinase): involved in, IEA; ISS (happens during female meiosis II)
- KATNAL2 (katanin catalytic subunit A1 like 2): involved in, IBA
- AURKA (aurora kinase A): involved in, IEA
- TUBG2 (tubulin gamma 2): involved in, IBA

Further genes annotated to more specific terms (6):
DDB1 NDC80 SKA1 SKA2 SKA3 WASHC5
